# congenital myasthenic syndrome 10

Organism: Danio rerio
Source: Alliance of Genome Resources disease annotations
Evidence codes: IEA electronic annotation

A congenital myasthenic syndrome characterized by autosomal recessive inheritance of a postsynaptic defect affecting endplate maintenance of the NMJ and development of limb-girdle weakness in the first decade of life that has material basis in homozygous or compound heterozygous mutation in the DOK7 gene on chromosome 4p16.

Associated genes (2):
- dok7a (docking protein 7a): implicated via orthology, IEA based on DOK7 (Hsa), Dok7 (Mmu)
- dok7b (docking protein 7b): implicated via orthology, IEA based on DOK7 (Hsa), Dok7 (Mmu)

Identifier: DOID:0110668
Synonyms: CMS10; CMS Ib; congenital muscular dystrophy merosin-positive; congenital myasthenic syndrome type Ib; LGM
Parent terms: is a congenital muscular dystrophy; is a autosomal recessive disease; is a congenital myasthenic syndrome
